Nkx3-1
Mus musculus (genes given as human orthologs), Harmonizome dataset JASPAR Predicted Mouse Transcription Factor Targets 2025

NK3 homeobox 1. This gene encodes a homeobox-containing transcription factor. This transcription factor functions as a negative regulator of epithelial cell growth in prostate tissue. Aberrant expression of this gene is associated with prostate tumor progression. Alternate splicing results in multiple transcript variants of this gene. [provided by RefSeq, Jan 2012] (NCBI Entrez Gene Database, 4824)

Link: https://ncbi.nlm.nih.gov/gene/18095
Set type: transcription factor
Association: target gene-transcription factor associations predicted using known transcription factor binding site motifs
Measurement: association by computational motif search

Genes (1797):
SYCP3, PRAMEF7, VN1R5, SPIN2B, PRL, OR4C15, MSANTD5, DEFA6, OR5P2, H2AL3, FAM9B, OR2AG2, CLDN34, ZNF34, OR5B3, ALYREF, ZNF429, CD300LF, HSD3B1, PRSS2, OR8G5, OR4A16, IFNA7, MRGPRX1, EIF1AY,
FBXW12, NLRP4, SSX4B, MAGEA10, OR5H15, CCL21, KLRC1, KRTAP4-5, BCL2A1, OR8K3, TRIM5, TAAR8, SERPINB9, GBP6, RNASE3, FPR2, CSTA, TAS2R14, NAT8, DNAJC11, CD209, SPOP, OR10A3, LOC107987479, POTEA,
RETNLB, KLRB1, IFIT3, ZNF233, OR9I1, SPINT4, CCL27, OR2AJ1, LY6S, OR4B1, SERPINA3, VN1R4, OR4X2, OR6B3, ANTXRL, SELENBP1, OR5K3, OR4K15, PPP1R2B, MAGEB6, SLC22A9, H4C15, BTG4, TMEM45A, OR2H1,
SERPINB3, OR5AN1, SULT2A1, CCL2, ACD, DMTF1, CYP3A5, CWC22, RDH16, PCDHB5, OR14C36, TRIM43B, OR5K2, OR7G2, PTGES2, SLC22A13, EPSTI1, PNKD, ACOT9, SLCO1A2, C5, OR2AK2, CLEC4C, PAM16, OR10Q1,
CXCL10, GPX2, GPATCH2L, PDZD2, ATF7, BAZ2B, MARCHF7, IL38, CSF2RB, MYCBP, APOL3, RNF212, HIF1A, ZNG1F, NLRX1, CAPN3, SLFN11, CDC5L, NTNG2, DNAAF6, OAS1, LIN37, TMEM168, UBL4A, ALOXE3,
IFIT1B, CES1, ZNF724, SFSWAP, CALML5, CRISP3, MFAP3L, WIPI1, NYX, GZMB, OBP2B, TES, REG1B, CELA1, ACAP1, CHIA, SLC25A2, CLEC2D, DDR2, OR5AL1, NOL6, ATG12, OR56B4, SERPINA9, MUTYH,
TOE1, RCAN1, XDH, PAK4, VPS13B, TEC, RAB4B, ZNF395, OR2D2, RLIM, CREB3L4, DDX19A, ISM1, PCDHGA8, BHMT, PARD6A, OR8B12, ACOT1, VSNL1, SOAT1, NPY, CD46, TERF2IP, SPNS1, PXMP2,
EIF4A3, SERPINB1, GSDMA, PRICKLE1, UXT, HNF1A, SFT2D1, OR4D2, THTPA, ZNF622, CD3E, PARM1, CXCR3, RPL15, CAPNS1, OR7E24, TGFB1, ARRDC1, OR4C46, PSME2, PTPN3, CFAP74, KRTAP4-3, CCDC14, HAMP,
OR1N1, OR7A17, OR4C45, FXYD3, NUP160, BCL11B, SRFBP1, BEX4, CD55, OR2T5, RNF113A, SCD, LPL, FRMPD3, GRM7, ARHGEF37, PKMYT1, COMMD2, JRK, OR4C11, OR2Y1, MAGEL2, OTOG, ZNF845, RAB13,
DNAJC5, GIMAP5, TREML4, RBMY1D, AKAP14, PEX6, TCP11, ALPP, EXOC3L1, ANG, NSUN5, COX4I2, EXOC3, ST3GAL4, FAM111A, SMCR8, TOP3A, CYP4F12, KRT72, OR5F1, YIF1B, MMUT, MCCC2, OR10G2, IRGM,
PKHD1, RAET1E, BGLAP, IL11RA, OR52E6, TMEM35B, PLET1, ARHGEF26, SPRED3, ARHGAP11A, ZDHHC1, SLC35H1, PRORP, MAD2L1BP, SHB, NOSIP, DNAH7, TOX4, FOXN1, ATP5MGL, LRTM3, CERS1, TNFRSF10D, ZNF260, RBM48,
DDB1, NXT1, ERGIC3, ZNF212, FXYD4, RGS1, GNPDA1, EXOSC1, CYSTM1, DOCK2, MPP7, CCDC186, AMPD2, STIMATE, MYH13, PLK4, ADAR, LAPTM4A, LCE5A, METTL22, SLC16A11, PEAR1, IGF1, OTUB2, WBP1L,
TLN1, EPHX4, FSCN2, XIAP, LPO, FOSL1, NCOR1, PIGL, GABPB2, CCNC, DAND5, KCNN4, NPY4R2, CFP, TCHH, DPY19L4, HES6, SLC1A3, OR5D3, PSMD1, ANO1, HDAC8, SETBP1, SFTPB, MOB1B,
TCL1B, GNB1L, IFNGR1, SYP, AGL, RPLP1, KARS1, NEK7, BCKDHB, SLC13A4, OR8H3, CCL23, HSPBP1, CRIP3, SLC28A2, UBQLN3, IDI2, UBAP1, FCGR2C, RNF138, DDX17, TRAPPC13, SHLD3, FABP1, CRTC1,
UBL7, C1QL2, NANOS3, MIER3, MEP1B, AQP7, TCP11L2, RNF207, RORA, TOLLIP, IL12RB2, PCDHA13, ARSI, SH2D6, OR6C1, RFC4, GUCA2A, MED28, NUDT16L1, OR5D18, MRPL40, PEX10, RAD51AP1, TBCK, RGS9BP,
TK2, ABO, GNAT3, PLPPR2, BNIP3, PSMA7, CYCS, SNAP47, MRPS34, OR52N2, TMEM69, COL5A2, MOSPD2, CELA3A, WDR38, CHKB, DDI2, ACSM1, MIA, TRAPPC10, KLF9, SLC6A19, GLMN, DNASE1L2, ZNF561,
MEGF10, ERG28, MMP12, TMED5, AREG, FGF23, ASDURF, PARD3, ZIC4, EDIL3, PTPRU, TEDDM1, SLC13A2, CNIH2, HEPHL1, FNDC1, CYTH3, DSCC1, ZNF524, CATSPERH, SCN4A, CHCHD10, ACADVL, CTPS2, STK33,
OR10G9, QRSL1, RTN4IP1, CD200R1, PDYN, NECAP1, MBL2, PMPCB, ARHGEF18, TOMT, CYP2A7, TMEM92, HMGCL, CALCOCO2, TMEM86B, CPSF3, SH3BGRL3, ISCA2, AP2A1, PITRM1, MAOB, BUD13, TAS2R10, SLC30A8, CFAP157,
OR1M1, KLK1, ANKRD37, CDC14A, PLIN4, TM4SF20, PDHX, PPOX, HMGXB4, TPP2, A2M, PATE1, SERPINB6, RGS7, KRT5, TM4SF4, CDH15, ZNF784, DPY30, SLC25A5, EPHA7, VSTM4, PGAP3, CIITA, CYP11A1,
MAT1A, H2AB2, FBXO27, RAVER1, RAB37, ZNF469, NANOG, SLCO6A1, DTWD1, FAM227B, FGF7, TINAGL1, MFSD6L, MRPL52, RCCD1, SON, NPSR1, TIMM8A, SBNO2, SEC14L2, CNGA2, TAS2R13, NOSTRIN, LZTS1, ZNF451,
TIRAP, GNG2, PPL, VRTN, TMEM45B, ALDH1L1, MMP13, PZP, EOLA2, CTSC, RNF180, BACC1, FBXO4, GEMIN5, ZNF652, KBTBD7, LY6G6F, CLEC14A, PPY, UNC93A, SLIT3, PRPH2, LRRFIP1, COX17, MUSK,
MFAP1, SLC16A10, DKK4, ALPK3, ADIPOQ, NECTIN1, RELB, ABCA1, INPP5J, TCF19, FAM13B, SLC7A9, OR52J3, AGMO, VGLL2, MOGAT2, PHF11, CABS1, KLHL17, ALOX5AP, IFT70B, DEFB4B, SHMT2, MS4A10, SLC16A2,
DHX34, DEFB132, OC90, APLN, NNT, OR5M9, DNAJA3, MAGEB5, VASN, MYH6, SFXN4, IDO1, TUBB4A, AMN, ARHGAP32, UCMA, SLC6A20, KRT78, NPEPL1, CEP43, TDG, AKIP1, CRACR2B, AGAP2, KCNG4,
TMEM61, RPL36AL, PSMG4, WDR27, ADPRS, WSB2, ADCY8, RIPK3, SYCP2, GOLGA8B, MATN3, SLC9B2, GANC, TMEM87A, ADAT3, CRK, WBP2NL, OR51Q1, SUGT1, HSD17B4, KAT5, FAM107A, LIPM, ZNF385A, TNFAIP8L2-SCNM1,
LYSMD1, BMF, UBAC1, PYDC1, GTSF1, RIDA, CERS2, NFATC2IP, AADACL4, CST9L, MBD4, NUBP2, ISOC2, BEX2, TMEM53, CLCA4, CD244, FCER1G, LTBP3, TAFA2, PGCKA1, PIGG, RNASE6, APOC4, PHYHD1,
CD300C, ANXA4, MTERF2, CENPQ, PKN1, H2BC13, MEIOSIN, COG1, TAMALIN, TSSK1B, RIT2, EDAR, CDK6, IL27, ESPN, PRIMPOL, OXA1L, BPIFB3, RESP18, CASP3, SLC24A4, CALHM5, RAB2B, TNIP3, SYT14,
CALCRL, OTOGL, GMIP, BRD1, OR5M11, CBY2, CLEC4D, APOD, POU2AF2, RMND1, OPHN1, ALDH8A1, MYBPHL, MSL3, CARS1, VTN, IL7R, ST20-MTHFS, ZBTB7A, SEL1L2, TEX261, WDR13, MGST3, NAA10, ARHGAP4,
PLPBP, LAMB1, LSR, SGCB, MIX23, DNAJB13, ZNF551, TMEM115, AADAC, CALD1, OR4E2, NDUFB5, PPP1R11, KIF5B, SLC11A2, PTPRH, SAMD15, AP3S1, MAP3K2, ANKRD46, GFRA3, OR8D4, GCM1, TUFM, OR56A4,
CARD6, OOSP2, SPMIP5, PTH2R, CTAG1B, PCDHGA12, TRIM36, ASTE1, ETV3, RBBP5, VEZT, FGD6, SF3B4, KCTD18, DND1, SEC11A, PLK2, TEF, L1TD1, PRP4K, CASS4, S1PR5, PANK4, CD27, IL10RA,
GGN, CCDC13, CRISPLD1, ARRDC4, PHLDB3, TTC22, GSTZ1, TPCN1, SCGB1A1, CAMSAP3, AP1G1, UGT1A1, ZNF665, CRYBB2, UMODL1, RPSA, OGFRL1, PRDX5, DCLRE1A, CNTN3, NEDD1, FURIN, MYL12A, UNC45B, MYOM1,
ETFRF1, DNAI7, MAGEB16, IL9, DRC4, ZKSCAN2, GEMIN6, PTPMT1, TPI1, ERCC5, ZFAND3, POGLUT2, ARFRP1, PHIP, LANCL1, ADGRG4, RRAGC, PEPD, MMP1, BROX, GRIN3A, PSMD3, KIF4A, ITPRIPL1, TXNDC2,
BLMH, CINP, SOHLH1, DRC11, CENPC, PVALB, TENM2, CCRL2, ADAMTS3, PTK2B, PORCN, MYCT1, SLC25A17, GGA2, GPT, PRSS37, UBE2G2, DLG1, LYRM1, PRR14, DRC3, PIBF1, LRRC52, SLAMF8, PRRG2,
PDE6C, HCFC1, CLCN4, CCDC57, CHP2, GPR12, PARPBP, NUP37, WDR49, RGS21, HMGB4, TEFM, NLRC3, ING3, DNAAF11, APOC2, FGFR1OP2, NTRK3, APOA5, CADPS2, SAP30, CCL19, ADAM8, CCNI, PEX12,
ATP2B4, HSPA4, KIR2DL4, RPS6, SCGB1C2, ZNF566, GPIHBP1, PCDHGA5, ZBTB24, OR6S1, PHAF1, C8A, THOC2, SERINC4, NARS2, HCLS1, SEC16B, COL6A3, SRD5A3, PRKD2, ZGPAT, SUN1, ACTR6, RPS28, CCAR2,
NRN1, ISCA1, GAPDHS, SLC12A3, CLDN19, FANCM, GABARAP, IGFL4, LSM10, GART, TGIF2, MYCBP2, SH3D19, TKFC, ZNF763, TMED6, TGM4, PTK6, TLE7, WDR20, CXADR, CYB5A, ZW10, HERC6, KCNJ13,
KIF20B, ZNF740, FMO4, IGSF9, MLIP, NLRC5, ARHGEF3, HPSE, COPS3, CYP2R1, PLSCR1, CPTP, OR2T7, ECHDC3, TAF1A, WARS1, RNASE12, MOB2, DET1, GOLGA3, DMRTA2, MAMLD1, EEF1G, TAB2, PRRX2,
KCNJ1, TAMM41, ITGAD, ANGPTL2, LEAP2, ACOD1, NTMT2, CAPZA2, ARL14, CFAP276, RPL37A, STK16, RSAD1, GLB1L, GLCCI1, PWWP3A, SAXO2, EFL1, LONP1, PDGFD, ADRA1A, TPO, TCTN2, MRPL41, LACTBL1,
GCSH, TET3, SMCO3, MSTN, CKS2, TRAPPC6B, XRCC4, RCC2, CASK, STK4, ZZZ3, DDX60, S100A9, OR9H1, BPIFB1, MAT2A, BID, DUSP5, TMOD1, CXCR5, IKZF3, CCDC42, NECTIN3, PCSK9, NOTCH2,
LRRC25, UBE2I, HYDIN, QARS1, F2RL1, PIP4K2B, ARSG, CRYBA1, HSCB, CHEK2, HBA2, CIROP, BMP5, TRIM42, IGIP, HLA-DQB2, HPGDS, CD80, MAP3K5, POLE4, ZDHHC16, GCNT4, SPINK9, RBSN, FOXQ1,
QPRT, MIER1, PPIL3, KRT35, KRTAP27-1, DPP10, NECTIN2, MMD, RDH5, DRC1, MYLK4, CHMP2A, CASR, DDX59, SERP1, EIF2A, PDE11A, DYNC1LI1, HRAS, NWD1, LAMTOR1, ABHD2, CCDC18, PPM1A, IL16,
RNF7, OR11A1, NAE1, OR52B2, CA7, EFHD2, LCK, IVD, GRIK5, HOXD12, ELK4, GAPVD1, PPP1R2C, PDK3, SPRR4, UBA5, SNRNP70, SLC35B3, NRBF2, PHKA1, PRAM1, USP37, GPR141, CXCL14, KIF5A,
SLC51B, BNIPL, TNRC18, SP8, ARHGEF12, SERPINA10, EDN3, ECM2, ZSCAN26, FARSA, STK17B, MAP3K14, POU3F3, FGF12, KCNH6, RPF2, DDRGK1, MED14, PLS1, CAMK1, PTCH2, AAAS, SPSB2, RAG2, GPAM,
CD84, GPNMB, AOC1, R3HDM4, SCML2, MMP14, TTLL4, RDH14, FOXA2, MSH6, PSD4, LTA4H, KRTAP5-2, CDK4, ARPC2, TMEM35A, MORN5, NDUFA8, TCERG1, FAM222B, TMEM213, MAP4K2, TAF8, ZNF274, OCIAD2,
HMGCS1, ATP23, CSPG5, WAC, IGSF6, OIT3, SYVN1, PPID, NSFL1C, FDFT1, TDO2, FJX1, MAMDC2, DHRS9, GLIPR1L1, OXTR, FAM124B, PCM1, RAB33B, SYNE2, PRLR, KDELR2, COX8A, MARCHF2, NACC2,
INSL5, CD52, STAT6, VIPR2, RAB11FIP2, ATP2B3, EFCAB12, IQCB1, CCDC102A, SPDYE21, TBC1D12, NDUFAF5, ESF1, ATP2A3, BORCS5, NT5DC1, ANKRD1, MYO9B, GPHB5, HAUS8, ARF4, STK25, CCDC194, OVCH2, SMIM31,
GPR152, MGARP, THSD7B, DCAF11, NDUFA5, RCBTB2, FAM32A, CST3, OTOA, B9D2, NUDT16, GBP4, FMO1, CLIC5, PXT1, ANGPTL7, OR52I1, SPAG5, HHIP, ERC2, FBXL2, ST8SIA3, MRGBP, ARHGEF15, SNX17,
EIF2B4, ADAMTS8, ADCY4, NPHP1, ALDOC, GIMD1, AANAT, ANO7, DOCK1, HAGHL, PLSCR4, SLC26A6, TOPBP1, POLN, HAUS3, IL18BP, CLN8, KRTAP13-3, L2HGDH, PLG, DMAC2L, ATP10D, CERS6, GUCA2B, LMO4,
ITK, DOK3, TBC1D14, PADI4, STOML3, PPIP5K1, L1CAM, DMRTB1, ABCG1, MSLN, OR5V1, TPM3, CD9, FRAS1, FEZ2, FAR1, TIPE1, TMEM138, ABHD1, TFB1M, TBC1D10A, LEPROT, PPP1R1B, TIMM22, ANKFY1,
GTF3C6, GYPE, EFCAB8, SLC43A3, PDIA5, SF3B3, COG4, NR0B2, TAAR1, UBAP1L, TMEM167A, TRIM52, TOMM40, PPP3R1, VTCN1, LIN9, SNRPD3, KCTD10, CASP8AP2, UBE3B, SHROOM4, DTD2, PTPRA, SPCS3, GAS2L3,
NUCKS1, DROSHA, NIFK, UBR7, GON7, SSR2, OR10A2, AIMP1, TTC16, PTRH1, SLC14A1, DR1, GLOD5, SBSN, UBXN11, GALNT5, FMN1, CDH19, RDH12, VAMP1, FCGR1A, SCRT2, HNRNPC, USHBP1, TTF2,
SPSB4, CABYR, CNTF, RFXANK, BORCS8, COPS4, UPF3B, TMEM273, TMX3, DNAJC10, COL12A1, RAB38, RAD54L, FSCB, DHDDS, MBD1, POMGNT1, GTF3C1, ZCCHC9, KATNIP, HIGD2A, LUC7L, GJA10, IL22RA1, ALOX15,
NOP16, NFATC3, ACSS3, KCNA1, SLC25A32, PCDH18, DCAF13, LIMA1, PRKAG1, CTU1, POLR3C, EDN2, RNF115, AHSP, THOC3, GALNT17, KLHL14, ATP12A, OR14A2, SLCO1B1, KPTN, ARL3, UGT3A2, SFXN2, CD1D,
ADGRB1, NR5A1, AURKA, CSTF1, MPDU1, TVP23C-CDRT4, PNPLA7, SCAMP3, FAIM, WIPF3, MRPL3, L3MBTL1, BCL9, UBQLNL, MAN2B2, CCHCR1, HYCC2, VMO1, PLAC8, CHRNA5, PGK1, SMIM20, GNAT2, RPS6KC1, PROX1,
KIDINS220, SPATA18, BECN1, CSF2RA, FAM120B, GDPD1, FAM89A, LMAN2, TEX9, ESS2, RBM45, TMEM160, GTF3C5, R3HDM1, ARRDC3, DNM2, ZRANB3, SEC61A1, CAB39, BCOR, DFFA, ZFP64, CREB5, TMEM260, AKNA,
CDH4, PPP1R14A, ANKMY2, TGFBI, MYO18A, SLC71A2, CFAP36, RNASE9, MPP3, RPL10L, ADAP2, AK2, RTF2, FKBP11, MMAB, PLA1A, USP38, CSNK2A2, TCEAL6, RSPH1, BRMS1L, FABP3, QRFPR, FMC1-LUC7L2, SDC3,
SIGLEC1, HS6ST2, MKNK1, DRD5, PFN1, ABCG5, VDAC1, DNAJC24, AURKAIP1, AKR1A1, FUBP3, SPON2, USF1, ITGAE, ING4, EFNA3, CORT, NUP50, STMP1, SCX, GNG7, USP30, SGSH, NQO2, SLC26A11,
BRS3, FABP6, EPS8L2, CCDC43, DNAI4, CAGE1, RIOK1, NUDCD3, EIF4E1B, TRIML2, LRRN4, TSPAN11, MMRN2, ORC4, CNRIP1, PAH, TRIM6-TRIM34, OTUD7A, MALT1, CSNK1G2, NCAPG, GEMIN8, XPO4, ITIH1, SLC6A3,
TM6SF1, TSTD1, EIF5B, TXNDC9, IRF1, AKTIP, SYMPK, LRRIQ1, DHX58, UCN, GRHL2, TANC1, DDC, ELAPOR2, NPC2, ECM1, ANXA9, PCDH1, SLC30A6, MTCH1, B3GALNT1, TAC4, NPB, ZNF512, JMJD7,
CCDC28A, SNX20, TRIP12, ITGAX, RPL8, AIFM2, RNPS1, MYH11, PCSK1N, EIF4EBP1, LOC112694756, KMO, NAA25, SEC14L4, SLC17A1, CCDC180, CENPM, DMAP1, NCALD, UGP2, OR2V2, ETV2, FST, LIPE, NPRL2,
SPCS2, SHANK2, LYPD3, SLC8A3, ST8SIA2, RNF139, CPNE2, SLC1A5, CSDC2, KIAA0513, LRRC2, IGFBPL1, IL27RA, EIF3I, PTGER4, TMEM234, TNFRSF12A, MS4A1, PRR5L, CD8A, TKT, LARP1, TSPAN1, IP6K1, HSPH1,
VTA1, GPR61, SNCA, PSMC4, MUC1, DOK2, SGCG, BSPRY, TOR1A, PTPRR, SPOUT1, SLCO2B1, TRAF6, ICE1, MYOG, FBXL14, DCAF5, MANSC1, CIC, TRAT1, PPIL2, TXNL4B, DHX38, SERPINA7, LAMTOR4,
ITGA2B, ABLIM1, NCOA1, LRRC10, TTC13, PEBP1, CRTAC1, MMP9, PRKAR1B, MED6, SMARCB1, CEP41, SENP5, SSTR1, TMEM176A, CD200, ADAMTS4, ARV1, DNAJC4, LDB2, GORAB, CLEC10A, PSMD9, TAF1D, IL9R,
AHRR, ZCCHC12, GLRX, CLCNKA, NXF2, MYL3, ZAN, ALKBH3, MORC1, GEMIN7, ZNF296, FAM217A, GCG, GOLIM4, EPS8L1, CNGB1, SLC35F2, MPZL2, WDR72, FZD2, ASB14, CEP290, TMTC3, TRIM60, TRIM61,
ZFHX4, CYTH1, ZC3H3, SIAE, PON3, SEPTIN11, PRKAB1, FAM133B, GAPDH, RGL3, ANKRD27, FER1L5, C1QTNF4, TXNRD2, SH2D2A, DMRT2, NOCT, ALDH3A2, HAVCR1, POU1F1, SCN2B, TPMT, EXO5, NPM3, ATCAY,
BCL2L14, VAMP5, MFSD1, MAN1A1, CDR2L, ANKRD34A, MPHOSPH6, UBXN10, TRIM26, RARRES2, SURF6, CANT1, LRRC8E, MIB1, MAK16, RPS2, CFAP251, PPA2, ENC1, BHLHE22, TUBA3C, PNMA5, UBE2S, GC, BCCIP,
ZPBP, B4GALNT2, TMEM52, TRIM40, TNFAIP8, SLC5A12, MS4A3, HSP90AA1, RNF121, AP2A2, SNX15, VEGFB, ACSL5, SERTM2, XNDC1N, KDSR, RIMS1, LGI2, ERMARD, PPP1R1C, DYNLT2, B3GAT2, CHCHD4, OPRK1, BPIFA1,
COPG2, ATP8A2, SH2B1, CYB5R1, RNF13, SMARCC1, IL1A, TRADD, NUTM1, LDLR, TRIM28, UCHL3, NDUFA1, SNX1, PPBP, UCK1, ARMCX5-GPRASP2, CIAO2A, PDSS2, CAMLG, SPRY2, AK1, SPNS3, SLC25A21, SCAF1,
OAT, CNOT3, YIPF4, ITGA3, ADAM20, TNFRSF17, IGSF11, KANSL1, MAP2K5, CEP85, USP48, SEC14L1, RIMS3, CD82, LYG2, TCEAL7, DENND2B, BCL2L11, GLTPD2, NFE2L3, SMU1, LRIF1, VGF, ZNF446, EDC3,
PRR23B, BRAF, CD44, PIWIL2, SMIM40, IFT122, PCDHB2, LIAT1, CEMIP, NMUR1, GSTM1, ZNF582, TEX44, CHSY1, IL12B, KDM1B, TRIM72, HABP2, C3, PACSIN2, ACSBG2, DBH, PTH1R, ASCC3, TOR4A,
SPATS2L, SLC10A6, CA5A, CLCN7, DTX2, OPN5, SCAMP1, APH1A, HOPX, CCDC83, OSER1, NUMB, ORAI3, B4GALNT4, KNSTRN, U2AF1, TCP10L, AMT, CPVL, SPTBN4, DNHD1, SLC22A6, DPYS, CACNA1E, SLC25A48,
SARS1, EEF1AKMT1, EVPL, CCT5, ATPSCKMT, PPP3CA, PARP10, ANKRD50, TSPAN33, GPRC5C, GRIN2C, CHAC1, KRT24, FBN1, GPR160, HERC1, SLC29A4, SEPSECS, SCGB3A1, IL3, PIGBOS1, APEX2, NEUROD2, NUDT19, IL6ST-DT,
CLEC4M, DEFB118, OTUD6B, RP1L1, MERTK, NXPE2, BCDIN3D, KDM4B, LARS1, HRCT1, TEX36, UPK3A, PMPCA, CGAS, ENTR1, ADGRA2, PLA2R1, DKKL1, SIVA1, KIAA0319, SLC8B1, CCDC9
